Pathway: Microtubule-dependent trafficking of connexons from Golgi to the plasma membrane
Species: Rattus norvegicus
Database: Reactome, Enrichment Map gene sets
Identifier: R-RNO-190840.1
Note: members projected from human orthologs

Genes (1):
Gja1
